SYSTEMIC LUPUS ERYTHEMATOSUS
Homo sapiens, Enrichr library GWAS Catalog 2025

Set type: genes mapped to variants associated with a trait
Resource: https://www.ebi.ac.uk/gwas

Genes (393):
BBIP1, LAMC1, KDM4B, MYNN, PLCL1, ERBB2, ZNF804B, MTMR9, CFH, XPO1, IL12RB2, HLA-C, FCGR2C, C1QTNF12, APIP, GHR, UBE2J2, SIRPD, BACH2, STIM1, SLC35G5, IL7R, SMG7, MROH9, SOCS1,
TNKS, ZNF184, DYRK2, TYRO3, DSE, RGS21, DUSP22, HLA-DQB1, FCHSD2, TAGAP, PAPOLG, PDHB, ETV3, CCL22, RENBP, SKP1, ZNF629, TNIP2, NOTCH2, TNFSF4, ZNF365, BLTP3A, RCBTB1, SORCS2, TET3,
CDH23, STAT4, P2RY2, CPNE5, ANKRD27, VDAC1, RAPH1, HIC2, OR4A15, RAD51B, SLC17A4, CLNK, RABGAP1L, HLA-DQB3, LINGO1, FNIP1, FCGR2B, MTG1, GRB2, SYT1, SKAP2, LMNTD2, IFIH1, MYO5C, TNFAIP3,
IKZF3, NCF4, ITGAM, CEPT1, CXCR5, LAMC2, AFF1, SPRED2, DOT1L, ATG16L2, DPF3, APOBEC4, PLLP, IL10, TMEM132C, FAM20B, DGKQ, DSTYK, IKBKE, TNPO3, NCF1, ELF3, SLC44A4, MED1, EDEM3,
PXK, CSNK2B, SMYD3, IL21, ARHGAP4, PKIA, FAM161A, PRKCB, PRSS54, NEGR1, TENT4A, SOCS6, CDKN1B, SSBP4, RPS20, RALGPS2, LRRC63, SCAMP5, CD80, PRDM1, CIITA, DEF6, STAB2, SH2B3, CDH2,
PLD2, TERT, SBK1, ACAP1, ZFP90, ATXN2, KLF2, HLA-DOA, TCP11, FAM193A, TRIM31, PRRX1, RASSF7, UBE2L3, FCGR3B, JAZF1, FCGR3A, TNXB, ADAM15, GALC, PTPN22, NEURL4, DRAM1, NBDY, PCNX3,
JAK2, ARID3A, CENPU, BACE2, DDO, SCUBE3, ARHGAP27, DARS1, TNFRSF13B, C1QTNF6, ERBB4, KLF12, HLA-A, TAOK3, LAT2, SIRPB1, IL12A, SLC29A3, IRF7, SLC22A12, LRRK1, EHF, SBNO2, CD58, DGUOK,
CERCAM, TP63, COL25A1, CREBL2, OLIG3, PROS1, HSPA1A, LRRC18, KCNJ3, CD28, ITGAX, PHRF1, CD86, XKR6, IL18RAP, FLI1, AHNAK2, TIMMDC1, LPP, ABHD6, BIN1, TCF7, INTS11, PGPEP1, DHCR7,
SLC15A4, FBN2, DDX6, LBH, HLA-DQA2, GFI1, PRDX6, TRAF3, LYST, MFHAS1, VANGL2, ENTHD1, HLA-DPB1, IRF4, ARHGAP15, FCRL5, LCP1, IRF5, PPARG, NAB1, SFTA2, CTLA4, DDA1, KDM4C, MTF1,
KCTD6, PTTG1, SRCAP, IRF8, ARMC3, ELP3, NAALADL2, NCF2, TSBP1, PGS1, OVOL1, CD40, TSEN2, HLA-DRB1, NR4A3, GSDMB, RASGRP3, RGS1, CNTN6, COPS8, TASL, IFNA17, HIP1, HLA-DPA1, TMEM187,
LRRC56, RASGRP1, FCGR2A, STN1, EFNA1, TSLIG3B, MIEN1, CMC1, AHI1, IKZF1, PLAT, SPMIP7, NMNAT2, RSPH3, PPCDC, PERP, PTPRH, YDJC, ATP5MK, LRRC25, IL2RA, RAB23, STAT3, KSR1, TNIP1,
HSPA1B, PTPRC, SEZ6L2, GABRR2, ELF1, LYN, HECTD4, NEMP2, GTF2IRD1, NOTCH4, ZC2HC1A, ARL11, USP18, UBAC2, SEC61G, MGAT5, CSNK2A2, ATG5, HAO1, R3HCC1, GPR78, FAM167A, RASSF2, SCN10A, FBRSL1,
ETS1, ACOX2, CARMIL1, FAP, MECP2, CYCS, GATA3, IRAK1, IL6R, SLC12A1, TRAPPC11, CSK, LEF1, SPPL3, ATXN1, ST8SIA4, CD226, CTNNA3, SNRPC, IRF1, ARID5B, GTF2H1, NTNG2, NCOA2, ILF3,
BCL2L11, EOMES, PDHX, SLC22A11, CLEC16A, GRAP2, MUC21, C2, GPR19, PRPS2, ETV7, IL2, RNF114, GRB7, SYNGR1, BTBD8, WDFY4, JUND, RNASEH2C, BANK1, NAA10, MSRA, NCOA5, TRAFD1, EVI5,
ICA1, CAPSL, PRIM2, SLC1A7, CD44, CAMK2G, SIGLEC5, SRRM4, RERE, FASLG, TPCN2, IPCEF1, PSMB9, HLA-B, IFNG, ADO, KIT, C9, TMEM86B, HEATR3, TMC2, TYK2, HCFC1, TMEM39A, CDHR5,
STAT1, CABP1, RTKN2, SHROOM3, NADSYN1, IKZF2, SLC6A16, ANKRD16, BLK, GTF2I, PARP11, HLA-DQA1, EPHA3, DAB2, PDCD5, PSORS1C1, PINX1, MSH5
